RBMS2 (Homo sapiens): relations recorded in curated interaction databases

RBMS2 interacts with AGO1 (BioGRID) [PMID 33961781]; AKAP1 (BioGRID) [PMID 33961781]; ALG13 (BioGRID) [PMID 29395067]; APOBEC3B (BioGRID) [PMID 33961781]; APOBEC3D (BioGRID) [PMID 33961781]; APOBEC3F (BioGRID) [PMID 33961781]; ATXN2 (BioGRID) [PMID 33961781]; CAMK2A (BioGRID) [PMID 33961781]; CASC3 (BioGRID) [PMID 33961781]; CDC5L (BioGRID) [PMID 33961781]; CDKN2AIP (BioGRID) [PMID 33961781]; CELF1 (BioGRID) [PMID 29395067]; CFTR (IntAct) [PMID 31324722]; CLK2 (BioGRID) [PMID 33961781]; CMSS1 (BioGRID) [PMID 33961781]; CUL3 (IntAct/BioGRID) [PMID 21145461]; DAP3 (BioGRID) [PMID 33961781]; DAZL (BioGRID) [PMID 29395067]; DCAF4 (BioGRID) [PMID 37689310]; DCAF7 (BioGRID) [PMID 37689310]; DDX28 (BioGRID) [PMID 22939629, 33961781]; DDX55 (BioGRID) [PMID 33961781]; DDX6 (BioGRID) [PMID 35831314]; DET1 (BioGRID) [PMID 37689310]; DHX29 (BioGRID) [PMID 33961781].
RBMS2 interacts with DHX30 (BioGRID) [PMID 33961781]; DHX36 (BioGRID) [PMID 33961781]; DHX57 (BioGRID) [PMID 33961781]; DIPK1B (IntAct/BioGRID/HPRD) [PMID 16169070]; DKC1 (BioGRID) [PMID 33961781]; DUSP11 (BioGRID) [PMID 33961781]; EEF1AKMT2 (BioGRID) [PMID 35831314]; EHD4 (BioGRID) [PMID 35831314]; EIF4ENIF1 (BioGRID) [PMID 29395067]; EIF4H (BioGRID) [PMID 22939629]; ELAVL2 (IntAct/BioGRID) [PMID 28514442, 33961781]; ENG (IntAct/BioGRID) [PMID 31540324]; ENO1 (BioGRID) [PMID 22658674]; ERAL1 (BioGRID) [PMID 33961781]; FAM120A (BioGRID) [PMID 33961781]; FAM120C (BioGRID) [PMID 29395067]; FASTKD2 (BioGRID) [PMID 33961781]; FUBP3 (BioGRID) [PMID 29395067]; G3BP1 (BioGRID) [PMID 26777405]; GADD45GIP1 (BioGRID) [PMID 33961781]; GLUL (BioGRID) [PMID 33961781]; GRAMD4 (BioGRID) [PMID 34841685]; GSPT2 (BioGRID) [PMID 33961781]; GTPBP2 (BioGRID) [PMID 33961781]; H1-1 (BioGRID) [PMID 33961781].
RBMS2 interacts with H1-4 (BioGRID) [PMID 33961781]; H1-6 (BioGRID) [PMID 33961781]; HELZ (BioGRID) [PMID 33961781]; HELZ2 (BioGRID) [PMID 33961781]; HERC5 (BioGRID) [PMID 33961781]; HNRNPC (BioGRID) [PMID 33961781]; HNRNPL (BioGRID) [PMID 33961781]; HNRNPR (BioGRID) [PMID 33961781]; HSPA1A (BioGRID) [PMID 32687490]; HSPA1B (BioGRID) [PMID 32687490]; HSPA7 (BioGRID) [PMID 32687490]; IFIT5 (BioGRID) [PMID 33961781]; IGF2BP1 (BioGRID) [PMID 29395067]; IGF2BP2 (BioGRID) [PMID 29395067, 33961781]; IGF2BP3 (BioGRID) [PMID 33961781]; IL17B (BioGRID) [PMID 33961781]; KRR1 (BioGRID) [PMID 33961781]; LARP1 (BioGRID) [PMID 33961781]; LARP1B (BioGRID) [PMID 33961781]; LARP4 (BioGRID) [PMID 33961781]; LARP4B (BioGRID) [PMID 33961781]; MALSU1 (BioGRID) [PMID 33961781]; MCAT (BioGRID) [PMID 33961781]; MEX3B (BioGRID) [PMID 29395067]; MIR1-2 (BioGRID) [PMID 28431233].
RBMS2 interacts with MIR155 (BioGRID) [PMID 28431233]; MIR15B (BioGRID) [PMID 28431233]; MIR16-2 (BioGRID) [PMID 28431233]; MIR19A (BioGRID) [PMID 28431233]; MIR19B1 (BioGRID) [PMID 28431233]; MIR19B2 (BioGRID) [PMID 28431233]; MIR205 (BioGRID) [PMID 28431233]; MIR222 (BioGRID) [PMID 28431233]; MIR29A (BioGRID) [PMID 28431233]; MIR29B1 (BioGRID) [PMID 28431233]; MIR34C (BioGRID) [PMID 28431233]; MIR7-2 (BioGRID) [PMID 28431233]; MIR9-2 (BioGRID) [PMID 28431233]; MIR92A2 (BioGRID) [PMID 28431233]; MIR93 (BioGRID) [PMID 28431233]; MIRLET7C (BioGRID) [PMID 28431233]; MKRN1 (BioGRID) [PMID 33961781]; MKRN2 (BioGRID) [PMID 33961781]; MOV10 (BioGRID) [PMID 22658674, 29395067, 33961781]; MRPL1 (BioGRID) [PMID 33961781]; MRPL10 (BioGRID) [PMID 33961781]; MRPL11 (BioGRID) [PMID 33961781]; MRPL13 (BioGRID) [PMID 33961781]; MRPL15 (BioGRID) [PMID 33961781]; MRPL16 (BioGRID) [PMID 22939629, 33961781].
RBMS2 interacts with MRPL17 (BioGRID) [PMID 33961781]; MRPL18 (BioGRID) [PMID 33961781]; MRPL19 (BioGRID) [PMID 33961781]; MRPL2 (BioGRID) [PMID 33961781]; MRPL20 (BioGRID) [PMID 33961781]; MRPL21 (BioGRID) [PMID 33961781]; MRPL22 (BioGRID) [PMID 33961781]; MRPL23 (BioGRID) [PMID 33961781]; MRPL24 (BioGRID) [PMID 33961781]; MRPL27 (BioGRID) [PMID 33961781]; MRPL28 (BioGRID) [PMID 33961781]; MRPL3 (BioGRID) [PMID 33961781]; MRPL30 (BioGRID) [PMID 33961781]; MRPL32 (BioGRID) [PMID 33961781]; MRPL33 (BioGRID) [PMID 33961781]; MRPL35 (BioGRID) [PMID 33961781]; MRPL37 (BioGRID) [PMID 33961781]; MRPL38 (BioGRID) [PMID 33961781]; MRPL39 (BioGRID) [PMID 33961781]; MRPL4 (BioGRID) [PMID 33961781]; MRPL40 (BioGRID) [PMID 33961781]; MRPL41 (BioGRID) [PMID 33961781]; MRPL42 (BioGRID) [PMID 33961781]; MRPL43 (BioGRID) [PMID 33961781]; MRPL44 (BioGRID) [PMID 33961781].
RBMS2 interacts with MRPL45 (BioGRID) [PMID 33961781]; MRPL46 (BioGRID) [PMID 33961781]; MRPL47 (BioGRID) [PMID 33961781]; MRPL48 (BioGRID) [PMID 33961781]; MRPL49 (BioGRID) [PMID 33961781]; MRPL50 (BioGRID) [PMID 33961781]; MRPL51 (BioGRID) [PMID 33961781]; MRPL52 (BioGRID) [PMID 33961781]; MRPL55 (BioGRID) [PMID 33961781]; MRPL57 (BioGRID) [PMID 33961781]; MRPL58 (BioGRID) [PMID 33961781]; MRPL9 (BioGRID) [PMID 33961781]; MRPS10 (BioGRID) [PMID 33961781]; MRPS11 (BioGRID) [PMID 33961781]; MRPS14 (BioGRID) [PMID 33961781]; MRPS15 (BioGRID) [PMID 33961781]; MRPS17 (BioGRID) [PMID 33961781]; MRPS18A (BioGRID) [PMID 33961781]; MRPS18B (BioGRID) [PMID 33961781]; MRPS18C (BioGRID) [PMID 33961781]; MRPS2 (BioGRID) [PMID 33961781]; MRPS21 (BioGRID) [PMID 33961781]; MRPS24 (BioGRID) [PMID 33961781]; MRPS25 (BioGRID) [PMID 33961781]; MRPS26 (BioGRID) [PMID 33961781].
RBMS2 interacts with MRPS27 (BioGRID) [PMID 33961781]; MRPS28 (BioGRID) [PMID 33961781]; MRPS30 (BioGRID) [PMID 33961781]; MRPS31 (BioGRID) [PMID 33961781]; MRPS33 (BioGRID) [PMID 33961781]; MRPS34 (BioGRID) [PMID 33961781]; MRPS35 (BioGRID) [PMID 33961781]; MRPS5 (BioGRID) [PMID 33961781]; MRPS7 (BioGRID) [PMID 33961781]; MRPS9 (BioGRID) [PMID 33961781]; MSI1 (BioGRID) [PMID 33961781]; MTERF3 (BioGRID) [PMID 33961781]; MYC (IntAct/BioGRID) [PMID 21150319, 35013218]; MYCN (BioGRID) [PMID 35013218]; NGRN (BioGRID) [PMID 33961781]; NOA1 (BioGRID) [PMID 33961781]; NUFIP1 (BioGRID) [PMID 33961781]; NUFIP2 (BioGRID) [PMID 33961781]; NUP35 (BioGRID) [PMID 32344865]; NUP42 (BioGRID) [PMID 33961781]; NXF1 (BioGRID) [PMID 22658674]; PABPC1 (BioGRID) [PMID 29395067]; PABPC4L (BioGRID) [PMID 33961781]; PABPC5 (BioGRID) [PMID 33961781]; PAIP1 (BioGRID) [PMID 33961781].
RBMS2 interacts with PAIP2 (BioGRID) [PMID 33961781]; PAIP2B (BioGRID) [PMID 33961781]; PHAX (BioGRID) [PMID 33961781]; PINX1 (BioGRID) [PMID 33961781]; PPHLN1 (BioGRID) [PMID 33961781]; PRNP (BioGRID) [PMID 36543142]; PRPF3 (BioGRID) [PMID 33961781]; PRR3 (BioGRID) [PMID 33961781]; PRRC2A (BioGRID) [PMID 29395067]; PTCD1 (BioGRID) [PMID 33961781]; PTCD3 (BioGRID) [PMID 33961781]; PUM1 (BioGRID) [PMID 29395067, 33961781]; PUM2 (BioGRID) [PMID 33961781]; PURA (BioGRID) [PMID 33961781]; PUSL1 (BioGRID) [PMID 33961781]; QKI (BioGRID) [PMID 33961781]; R3HDM2 (BioGRID) [PMID 29395067]; RALY (BioGRID) [PMID 33961781]; RBFOX2 (IntAct/BioGRID) [PMID 28514442]; RBM19 (BioGRID) [PMID 33961781]; RBM45 (BioGRID) [PMID 33961781]; RBM47 (BioGRID) [PMID 29395067]; RBMS1 (BioGRID) [PMID 29395067, 33961781]; RBMXL1 (BioGRID) [PMID 33961781]; RCC1L (BioGRID) [PMID 33961781].
RBMS2 interacts with REXO1L1P (BioGRID) [PMID 33961781]; RNF43 (BioGRID) [PMID 35676246]; RPL26L1 (BioGRID) [PMID 33961781]; RPUSD3 (BioGRID) [PMID 33961781]; RPUSD4 (BioGRID) [PMID 33961781]; RRP12 (BioGRID) [PMID 33961781]; SART3 (BioGRID) [PMID 33961781]; SF1 (IntAct) [PMID 26420826]; SLC16A11 (IntAct) [PMID 28666119]; SMAP2 (BioGRID) [PMID 29395067]; SOX2 (BioGRID) [PMID 34732716]; SRPK1 (IntAct/BioGRID) [PMID 23602568]; SRSF10 (BioGRID) [PMID 33961781]; SRSF3 (BioGRID) [PMID 22939629]; STAP2 (BioGRID) [PMID 35831314]; STAU1 (BioGRID) [PMID 33961781, 36232890]; STAU2 (BioGRID) [PMID 33961781]; STRBP (BioGRID) [PMID 33961781]; SUGP2 (BioGRID) [PMID 33961781]; SUPV3L1 (BioGRID) [PMID 33961781]; SYNCRIP (BioGRID) [PMID 22939629]; TOE1 (BioGRID) [PMID 33961781]; TRA2B (BioGRID) [PMID 22939629]; TRIM50 (BioGRID) [PMID 28431233]; TRUB2 (BioGRID) [PMID 33961781].
RBMS2 interacts with TSR1 (BioGRID) [PMID 22939629]; UBAP2L (BioGRID) [PMID 29395067]; UPF1 (BioGRID) [PMID 33961781]; WDR33 (BioGRID) [PMID 33961781]; XPO1 (BioGRID) [PMID 26673895]; YARS2 (BioGRID) [PMID 33961781]; YBX1 (BioGRID) [PMID 33961781]; YBX2 (BioGRID) [PMID 33961781]; YBX3 (BioGRID) [PMID 33961781]; YTHDC1 (BioGRID) [PMID 33961781]; YTHDC2 (BioGRID) [PMID 33961781]; YTHDF2 (BioGRID) [PMID 29395067]; YTHDF3 (BioGRID) [PMID 29395067]; ZC3H11A (BioGRID) [PMID 33961781]; ZC3H8 (BioGRID) [PMID 33961781]; ZC3HAV1 (BioGRID) [PMID 33961781]; ZCCHC3 (BioGRID) [PMID 33961781]; ZFP36 (BioGRID) [PMID 29395067]; ZFR (BioGRID) [PMID 33961781]; ZKSCAN8 (BioGRID) [PMID 33961781]; ZNF275 (BioGRID) [PMID 33961781]; ZNF326 (BioGRID) [PMID 33961781]; ZNF346 (BioGRID) [PMID 33961781]; ZNFX1 (BioGRID) [PMID 33961781]; ZNHIT3 (BioGRID) [PMID 33961781].